Pathway: endoplasmic reticulum stress  - the unfolded protein response pathway
Species: Homo sapiens
Database: Rat Genome Database Pathway Ontology annotations
Description: Inhibition of protein folding or its disruption by mutant proteins in the endoplasmic reticulum triggers a signal transduction response known as the unfolded protein response (UPR). The UPR increases the biosynthetic capacity while decreasing the biosynthetic burden of the secretory pathway through up- and downregulation of gene expression.
Identifier: PW:0000379
Parent terms: is a stress response pathway
Evidence codes: TAS traceable author statement

Genes annotated directly (11):
- ATF4 (activating transcription factor 4): TAS PMID:22733998
- ATF6 (activating transcription factor 6): TAS PMID:22733998
- CREB3 (cAMP responsive element binding protein 3): TAS PMID:22733998
- CREB3L1 (cAMP responsive element binding protein 3 like 1): TAS PMID:22733998
- CREB3L2 (cAMP responsive element binding protein 3 like 2): TAS PMID:22733998
- CREB3L3 (cAMP responsive element binding protein 3 like 3): TAS PMID:22733998
- CREB3L4 (cAMP responsive element binding protein 3 like 4): TAS PMID:22733998
- EIF2A (eukaryotic translation initiation factor 2A): TAS PMID:22733998
- EIF2AK3 (eukaryotic translation initiation factor 2 alpha kinase 3): TAS PMID:22733998
- ERN1 (endoplasmic reticulum to nucleus signaling 1): TAS PMID:22733998
- XBP1 (X-box binding protein 1): TAS PMID:22733998
